Organism: Mus musculus
Source: Gene Ontology annotations
Aspect: biological process
Evidence codes: IBA biological aspect of ancestor; IDA direct assay; IEA electronic annotation; IGI genetic interaction; IMP mutant phenotype; ISO sequence orthology

Genes annotated directly (5):
- Aspm: involved in, IEA; ISO
- Actr2 (actin related protein 2): acts upstream of or within, IGI with Actr3 (occurs in oocyte) PMID:21494665
- Actr3 (ARP3 actin-related protein 3): acts upstream of or within, IGI with Actr2 (occurs in oocyte) PMID:21494665
- Kash5 (KASH domain containing 5): involved in, IDA PMID:26842404; IBA
- Wasl (WASP like actin nucleation promoting factor): acts upstream of or within, IMP (occurs in oocyte) PMID:21874009

Further genes annotated to more specific terms (59):
- Ankfn1 (ankyrin-repeat and fibronectin type III domain containing 1)
- Arhgef2 (Rho/Rac guanine nucleotide exchange factor 2)
- Bccip (BRCA2 and CDKN1A interacting protein)
- Ccdc66 (coiled-coil domain containing 66)
- Cdk5rap2 (CDK5 regulatory subunit associated protein 2)
- Cenpa (centromere protein A)
- Cfl1 (cofilin 1, non-muscle)
- Clasp1 (CLIP associating protein 1)
- Clasp2 (CLIP associating protein 2)
- Dctn1 (dynactin 1)
- Dync1h1 (dynein cytoplasmic 1 heavy chain 1)
- Dynlt1b (dynein light chain Tctex-type 1B)
- Enkd1 (enkurin domain containing 1)
- Fgf10 (fibroblast growth factor 10)
- Fmn2 (formin 2)
- Gja1 (gap junction protein, alpha 1)
- Gpsm1 (G-protein signalling modulator 1 (AGS3-like, C. elegans))
- Gpsm2 (G-protein signalling modulator 2 (AGS3-like, C. elegans))
- Hdac3 (histone deacetylase 3)
- Htt (huntingtin)
- Inppl1 (inositol polyphosphate phosphatase-like 1)
- Itgb1 (integrin beta 1 (fibronectin receptor beta))
- Kat5 (K(lysine) acetyltransferase 5)
- Kpnb1 (karyopherin subunit beta 1)
- Llgl1 (LLGL1 scribble cell polarity complex component)
- Llgl2 (LLGL2 scribble cell polarity complex component)
- Mad2l1 (MAD2 mitotic arrest deficient-like 1)
- Map4 (microtubule-associated protein 4)
- Mapre1 (microtubule-associated protein, RP/EB family, member 1)
- Mcph1 (microcephaly, primary autosomal recessive 1)
- Misp
- Mos (Mos proto-oncogene, serine/threonine kinase)
- Myh9 (myosin, heavy polypeptide 9, non-muscle)
- Ndc80 (NDC80 kinetochore complex component)
- Nde1 (nudE neurodevelopment protein 1)
- Ndel1 (nudE neurodevelopment protein 1 like 1)
- Nlrp5 (NLR family, pyrin domain containing 5)
- Nsfl1c (NSFL1 (p97) cofactor (p47))
- Numa1 (nuclear mitotic apparatus protein 1)
- Nusap1
- Ooep (oocyte expressed protein)
- Pafah1b1 (platelet-activating factor acetylhydrolase, isoform 1b, subunit 1)
- Pax6 (paired box 6)
- Pkhd1 (polycystic kidney and hepatic disease 1)
- Plk1 (polo like kinase 1)
- Sapcd2 (suppressor APC domain containing 2)
- Ska1
- Ska2
- Ska3
- Spag5 (sperm associated antigen 5)
- Spdl1
- Spire1 (spire type actin nucleation factor 1)
- Spire2 (spire type actin nucleation factor 2)
- Spry1 (sprouty RTK signaling antagonist 1)
- Spry2 (sprouty RTK signaling antagonist 2)
- Tle6 (transducin-like enhancer of split 6)
- Ubxn2b (UBX domain protein 2B)
- Zbed3 (zinc finger, BED type containing 3)
- Zw10 (zw10 kinetochore protein)

GO term: spindle localization
Any process in which is the spindle is transported to, and/or maintained in, a specific location.
Identifier: GO:0051653
Synonyms: establishment and maintenance of spindle localization; spindle localisation
Parent terms: is a cell cycle process; is a organelle localization
Child terms with annotated genes: establishment of spindle localization (59)
